Organism: Xenopus tropicalis
Source: Gene Ontology annotations
Aspect: biological process
Evidence codes: IBA biological aspect of ancestor; IEA electronic annotation

Genes annotated directly (1):
- mus81 (MUS81 structure-specific endonuclease subunit): acts upstream of or within, IEA | involved in, IBA

Genes annotated directly: involved in, IBA (11):
mcm7 mcm4 gins2 mcmdc2 mcm2 gins4 mcm6 zmcm3 mcm6.2 mcm5 cdc45

GO term: double-strand break repair via break-induced replication
The error-free repair of a double-strand break in DNA in which the centromere-proximal end of a broken chromosome searches for a homologous region in an intact chromosome. DNA synthesis initiates from the 3' end of the invading DNA strand, using the intact chromosome as the template, and progresses to the end of the chromosome.
Identifier: GO:0000727
Parent terms: is a double-strand break repair via homologous recombination
